Organism: Homo sapiens
Source: Enrichr library ARCHS4 TFs Coexp
Set type: genes whose expression correlates most with the named gene across public RNA-seq samples
Resource: http://amp.pharm.mssm.edu/archs4

Genes (299):
ABCA5, ABHD13, AC104304.4, ACAA2, ACOT6, ADAM10, ADAM18, ADNP, AEBP2, AKR1B15, ANKRD10, ANKRD40, ANP32E, AQR, ARF6, ARHGAP1, ARID1B, ARID2, ARID5B, ATL3, ATOSA, ATP7A, BAG4, BARD1, BCL10,
BCLAF3, BMS1P16, BNIP2, BOLA2P2, BROX, BZW1, C18orf54, C3orf49, C6orf62, CACUL1, CAMK2D, CAPZA1, CAPZA2, CARMIL1, CCDC83, CCNC, CDC42BPA, CEP128, CEP350, CHP1, CNEP1R1, CNOT9, CPNE8, CSNK1A1, CSNK2A2,
CSTF1, CTA-331F8.1, CTD-2311M21.2, CTTN, DAAM1, DCLRE1C, DCP2, DCUN1D1, DDX3X, DELEC1, DENND4C, DNAJA2, DNAJC16, DNAJC3, DOCK5, DUSP10, EAF1, EDEM1, EEIG2, EIF1AD, EIF2A, EIF2S1, EIF2S3, EIF4E, EIF4EP1,
EIF5A2, ELL2, EML4, ERO1A, ETNK1, EXOSC6, FAM114A1, FAM234B, FAM76A, FAP, FDPSP4, FKBP9, FNIP1, GAN, GDAP2, GLS, GOLGA4, GOLIM4, GXYLT2, HAPSTR1, HELZ, HNRNPH1, HPS5, IAH1, IBTK,
IGDCC4, ING3, INO80D, INTS2, INTS6, JKAMP, KANSL1L, KPNA4, LAMP2, LARP4B, LCLAT1, LGSN, LHFPL5, LIN54, LIN7C, LLPH, LONP2, LSM12, MAPK1IP1L, MCOLN3, MDM4, MGA, MIDEAS, MIER1, MIMS1,
MKLN1, MMS22L, MOB1A, MORF4L1, MROH3P, MRPL42, N4BP2L2, NAA15, NAA20, NAA25, NBPF7P, NDUFA5P3, NDUFA9, NF1, NHSL1, NT5DC3, NUDT19, NUP155, NUP43, NXT2, OCLN, OPN1SW, OTUD3, OTUD6A, PAFAH1B2,
PAN3, PARD6B, PATJ, PCF11, PCMTD1, PCMTD2, PDCD4, PDS5B, PDZD8, PER2, PGGT1B, PGM3, PHACTR2, PHC3, PLEKHF2, POGLUT1, POLE2, PPP1CB, PPP2R5C, PPP6R3, PRDX3, PRELID3B, PRICKLE2, PRPF39, PRPS2,
PRXL2C, PSMA3, PSMD12, PTEN, R3HDM2, RAB21, RAB33B, RAD52, RAP2B, RAP2C, REEP3, RGPD5, RICTOR, RIN2, RNF144B, RNF217, RNFT1, RO60, RP1-179N16.3, RP11-244E17.1, RP11-307A17.2, RP11-383F6.1, RP11-438E8.2, RP11-453N18.1, RP11-460G11.2,
RP11-490K7.4, RP11-611O2.3, RP11-739N20.3, RP4-635E18.9, RP5-1073F15.1, RRP15, RWDD2B, SAR1A, SAR1B, SBNO1, SCOCP1, SEC22B, SERINC5, SETX, SGPL1, SH3YL1, SKIL, SLC18A2, SLC22A25, SLC30A4, SLC30A7, SLC35F2, SLC39A11, SLC39A9, SLC5A5,
SLX4IP, SMAD2, SMC2, SMU1, SNX13, SPMIP11, SRGAP2C, SRPRB, SRSF3, SRSF6, SSR1, STEAP2, STRN3, STXBP3, SYAP1, SYNJ2BP, TASOR, TASP1, TBL1XR1, TCEAL1, TENT5A, TGFBR1, THAP5, THRAP3, THUMPD1,
TIAL1, TLK1, TMED4, TMEM209, TMEM263, TMEM33, TMEM41B, TMTC3, TMX1, TOR1AIP2, TRA2A, TRIM5, TRIP11, TRPS1, TSC22D2, TSPYL1, TTC21B, TVP23B, TXLNA, UBA6, UBE2G1, UBE2W, UBE4A, UBR2, UGCG,
UIMC1, ULBP1, VPS13A, VSIG10, WASHC4, WDR43, WEE1, WTAP, WWP1, XRN1, XRRA1, YOD1, YWHAEP7, ZBTB44, ZC3H4, ZCCHC10, ZDHHC2, ZNF252P, ZNF451, ZNF518B, ZNF552, ZNF568, ZNF814, ZNG1E

Set: ZFX human tf ARCHS4 coexpression
